Organism: Danio rerio
Source: miRecords validated targets

Validated targets (1):
- myb (MYB proto-oncogene, transcription factor): PMID 18667440

microRNA: hsa-miR-150
